Organism: Homo sapiens
Source: Harmonizome dataset MiRTarBase microRNA Targets
Set type: microRNA
Association: target gene-microRNA associations from low-throughput or high-throughput microRNA targeting studies
Measurement: association by data aggregation

Genes (1):
AMD1

Gene list: hsa-miR-762
microRNA 762. microRNAs (miRNAs) are short (20-24 nt) non-coding RNAs that are involved in post-transcriptional regulation of gene expression in multicellular organisms by affecting both the stability and translation of mRNAs. miRNAs are transcribed by RNA polymerase II as part of capped and polyadenylated primary transcripts (pri-miRNAs) that can be either protein-coding or non-coding. The primary transcript is cleaved by the Drosha ribonuclease III enzyme to produce an approximately 70-nt stem-loop precursor miRNA (pre-miRNA), which is further cleaved by the cytoplasmic Dicer ribonuclease to generate the mature miRNA and antisense miRNA star (miRNA*) products. The mature miRNA is incorporated into a RNA-induced silencing complex (RISC), which recognizes target mRNAs through imperfect base pairing with the miRNA and most commonly results in translational inhibition or destabilization of the target mRNA. The RefSeq represents the predicted microRNA stem-loop. [provided by RefSeq, Sep 2009] (NCBI Entrez Gene Database, 100313837)
Link: http://mirtarbase.mbc.nctu.edu.tw/php/detail.php?mirtid=MIRT006862
